retinoic acid-responsive element binding
Rattus norvegicus, Gene Ontology annotations

Binding to a retinoic acid-responsive element, a variable direct repeat of the sequence PuGGTCA spaced by five nucleotides (DR5) found in the promoters of retinoic acid-responsive genes, to which retinoic acid receptors bind.

Identifier: GO:0044323
Synonyms: RARE binding
Parent terms: is a RNA polymerase II cis-regulatory region sequence-specific DNA binding
Aspect: molecular function
Evidence codes: IBA biological aspect of ancestor; IDA direct assay; IEA electronic annotation; IMP mutant phenotype; ISO sequence orthology

Genes annotated directly (7):
- Rxra (retinoid X receptor alpha): enables, IBA; ISO
- Nr2f1 (nuclear receptor subfamily 2, group F, member 1): enables, IDA PMID:7797489
- Rxrg (retinoid X receptor gamma): enables, IBA
- Rara (retinoic acid receptor, alpha): enables, IEA; ISO
- Myt1l (myelin transcription factor 1-like): enables, IMP PMID:10606515; IDA PMID:8631881
- Rxrb (retinoid X receptor beta): enables, IBA
- Zfp536 (zinc finger protein 536): enables, ISO
